Organism: Homo sapiens
Source: miEAA, miRTarBase mature

microRNAs (1):
- hsa-miR-1301-3p

microRNA set: PREP
